Organism: Homo sapiens
Source: miEAA, NPInter mature

microRNAs (1):
- hsa-miR-615-3p

microRNA set: PRELID3A
